Organism: Homo sapiens
Source: Gene Ontology annotations
Aspect: molecular function
Evidence codes: NAS non-traceable author statement

Complexes and other annotated entities (3):
- Inward rectifying potassium channel complex, Kir6.2-SUR2A: enables, NAS PMID:20086079
- Inward rectifying potassium channel complex, Kir6.2-SUR2B: enables, NAS PMID:20086079
- Inward rectifying potassium channel complex, Kir6.2-SUR1: enables, NAS PMID:20086079

Further genes annotated to more specific terms (2):
- SAT1 (spermidine/spermine N1-acetyltransferase 1)
- SATL1 (spermidine/spermine N1-acetyl transferase like 1)

GO term: polyamine binding
Binding to a polyamine, an organic compound containing two or more amino groups.
Identifier: GO:0019808
Parent terms: is a amine binding
Child terms with annotated genes: spermidine binding (2)
